Gene set: PMC3401231-pone.0041003.s006.xls-MOLT4 Flag-Tax-2 down-Gene Symbol
Species: Homo sapiens
Database: Enrichr library Rummagene signatures
Study: PMC3401231
Set type: gene sets mined from supplementary tables of open-access papers
Resource: https://rummagene.com/

Labelled down (11):
- ABCA1 (ATP binding cassette subfamily A member 1)
- CHRNA3 (cholinergic receptor nicotinic alpha 3 subunit)
- DHRS2 (dehydrogenase/reductase 2)
- DPP4 (dipeptidyl peptidase 4)
- GGA2 (golgi associated, gamma adaptin ear containing, ARF binding protein 2)
- ITGA6 (integrin subunit alpha 6)
- ODF2L (outer dense fiber of sperm tails 2 like)
- PDK1 (pyruvate dehydrogenase kinase 1)
- PLAC8 (placenta associated 8)
- RAP1A (RAP1A, member of RAS oncogene family)
- TMEM255A (transmembrane protein 255A)
